# aspartylglucosaminuria

Organism: Homo sapiens
Source: Harmonizome dataset DISEASES Text-mining Gene-Disease Association Evidence Scores
Set type: disease
Association: gene-disease associations from automated text-mining of biomedical literature
Measurement: association by text-mining

OMIM mapping confirmed by DO. [SN]. (Human Disease Ontology, DOID_0050461)

Genes (27):
AGA, IGLV1-51, M6PR, NAGA, MFSD8, TEAD2, GAA, HEXA, SGPL1, SEMA6C, CLN5, PPT1, NAGLU, ADH4, KIR2DL3, KIR2DL1, BCS1L, NBPF10, CLN3, ADH1B, ARSH, BGN, LGALS7, CP, LAMP1,
DCN, ARSA
